ketone catabolic process
Bos taurus, Gene Ontology annotations

The chemical reactions and pathways resulting in the breakdown of ketones, a class of organic compounds that contain the carbonyl group, CO, and in which the carbonyl group is bonded only to carbon atoms. The general formula for a ketone is RCOR, where R and R are alkyl or aryl groups.

Identifier: GO:0042182
Synonyms: ketone breakdown; ketone catabolism; ketone degradation
Parent terms: is a ketone metabolic process; is a small molecule catabolic process
Child terms with annotated genes: methylglyoxal catabolic process (5); brexanolone catabolic process (1); quinone catabolic process (1)
Aspect: biological process
Evidence codes: IEA electronic annotation

Genes annotated directly (1):
- BDH1 (3-hydroxybutyrate dehydrogenase 1): involved in, IEA

Further genes annotated to more specific terms (7):
GATD1, HAGH, HAGHL, HSD17B6, NQO2, PARK7, PNKD
